GO term: regulation of AMPA receptor activity
Species: Homo sapiens
Database: Gene Ontology annotations
Description: Any process that modulates the frequency, rate or extent of AMPA selective glutamate receptor activity.
Identifier: GO:2000311
Synonyms: regulation of alpha-amino-3-hydroxy-5-methyl-4-isoxazole propionate selective glutamate receptor activity
Parent terms: is a regulation of transmembrane transporter activity; is a regulation of neurotransmitter receptor activity
Aspect: biological process
Evidence codes: IDA direct assay; ISS sequence or structural similarity

Genes annotated directly (7):
- LGI1 (leucine rich glioma inactivated 1): involved in, IDA PMID:29670100
- CNIH3 (cornichon family AMPA receptor auxiliary protein 3): involved in, IDA PMID:20805473
- CNIH2 (cornichon family AMPA receptor auxiliary protein 2): involved in, IDA PMID:20805473
- CACNG8 (calcium voltage-gated channel auxiliary subunit gamma 8): involved in, IDA PMID:20805473; IDA PMID:21172611
- ADAM22 (ADAM metallopeptidase domain 22): involved in, IDA PMID:29670100
- CACNG4 (calcium voltage-gated channel auxiliary subunit gamma 4): involved in, IDA PMID:21172611
- CACNG7 (calcium voltage-gated channel auxiliary subunit gamma 7): involved in, IDA PMID:21172611

Genes annotated directly: involved in, ISS (5):
- CACNG2 (calcium voltage-gated channel auxiliary subunit gamma 2)
- CACNG3 (calcium voltage-gated channel auxiliary subunit gamma 3)
- CACNG5 (calcium voltage-gated channel auxiliary subunit gamma 5)
- MINK1 (misshapen like kinase 1)
- PRRT1 (proline rich transmembrane protein 1)

Shown not to apply (1):
- SHISA7 (shisa family member 7): involved in, ISS

Complexes and other annotated entities (1):
- ADAM22 (ADAM metallopeptidase domain 22): involved in, IDA PMID:29670100
